# dihydromonapterin reductase activity

Organism: Pseudomonas aeruginosa PAO1
Source: Gene Ontology annotations
Aspect: molecular function
Evidence codes: IEA electronic annotation

Catalysis of the reaction: 7,8-dihydromonapterin + NADPH = tetrahydromonapterin + NADP+.

Genes annotated directly (1):
- folM (short-chain dehydrogenase): enables, IEA

Identifier: GO:0071172
Parent terms: is a oxidoreductase activity, acting on the CH-NH group of donors, NAD or NADP as acceptor
